# malignant biphasic mesothelioma

Organism: Homo sapiens
Source: Harmonizome dataset DISEASES Text-mining Gene-Disease Association Evidence Scores
Set type: disease
Association: gene-disease associations from automated text-mining of biomedical literature
Measurement: association by text-mining

Genes (9):
- KRT5 (keratin 5)
- MSLN (mesothelin)
- CALB2 (calbindin 2)
- FUT4 (fucosyltransferase 4)
- KRT20 (keratin 20)
- THBD (thrombomodulin)
- KRT7 (keratin 7)
- WT1 (WT1 transcription factor)
- AFP (alpha fetoprotein)
